Term: ICD10:K700
Species: Homo sapiens
Database: DISEASES (Jensen lab), knowledge channel; confidence from 1 to 5

Genes annotated directly: confidence 5, MedlinePlus (6):
TM6SF2, MBOAT7, TRIB1, APOC3, PNPLA3, GCKR
